# Vertical nystagmus

Organism: Homo sapiens
Source: Human Phenotype Ontology gene annotations

Vertical nystagmus may present with either up-beating or down-beating eye movements or both. When present in the straight-ahead position of gaze it is referred to as upbeat nystagmus or downbeat nystagmus.

Genes with this phenotype in their diseases (18):
- ALX4 (ALX homeobox 4): frontonasal dysplasia with alopecia and genital anomaly (OMIM:613451, 1/2)
- ATP1A2 (ATPase Na+/K+ transporting subunit alpha 2): Familial or sporadic hemiplegic migraine (ORPHA:569, occasional)
- CACNA1A (calcium voltage-gated channel subunit alpha1 A): Spinocerebellar ataxia type 6 (ORPHA:98758, frequent); Familial or sporadic hemiplegic migraine (ORPHA:569, occasional)
- DAGLA (diacylglycerol lipase alpha): benign paroxysmal tonic upgaze of childhood with ataxia (OMIM:168885, 7/7)
- ECHS1 (enoyl-CoA hydratase, short chain 1): mitochondrial short-chain Enoyl-Coa hydratase 1 deficiency (OMIM:616277, 1/2)
- FASTKD5 (FASTK mitochondrial RNA regulator 5): (OMIM:621431, 1/1)
- INPP4A (inositol polyphosphate-4-phosphatase type I A): neurodevelopmental disorder with growth impairment, quadriparesis, and poor or absent speech (OMIM:621354, 8/8)
- MRE11 (MRE11 double strand break repair nuclease): Ataxia-telangiectasia-like disorder (ORPHA:251347, occasional)
- NDUFS8 (NADH:ubiquinone oxidoreductase core subunit S8): mitochondrial complex I deficiency, nuclear type 2 (OMIM:618222, 1/1)
- PET100 (PET100 cytochrome c oxidase chaperone): mitochondrial complex IV deficiency, nuclear type 12 (OMIM:619055, 1/10)
- PEX5 (peroxisomal biogenesis factor 5): rhizomelic chondrodysplasia punctata type 5 (OMIM:616716, 1/4)
- PIGN (phosphatidylinositol glycan anchor biosynthesis class N): Multiple congenital anomalies-hypotonia-seizures syndrome (ORPHA:280633, occasional)
- PIGQ (phosphatidylinositol glycan anchor biosynthesis class Q): developmental and epileptic encephalopathy, 77 (OMIM:618548, 1/1)
- PRRT2 (proline rich transmembrane protein 2): Familial or sporadic hemiplegic migraine (ORPHA:569, occasional)
- SCN1A (sodium voltage-gated channel alpha subunit 1): Familial or sporadic hemiplegic migraine (ORPHA:569, occasional)
- TMEM106B (transmembrane protein 106B): leukodystrophy, hypomyelinating, 16 (OMIM:617964, 1/4)
- TTBK2 (tau tubulin kinase 2): Spinocerebellar ataxia type 11 (ORPHA:98767, very frequent)
- TTR (transthyretin): amyloidosis, hereditary systemic 1 (OMIM:105210, 1/4)

Further genes annotated to more specific terms (7):
- AHDC1 (AT-hook DNA binding motif containing 1)
- ANO10 (anoctamin 10)
- COQ2 (coenzyme Q2, polyprenyltransferase)
- FAT2 (FAT atypical cadherin 2)
- FGF14 (fibroblast growth factor 14)
- PLA2G6 (phospholipase A2 group VI)
- RFC1 (replication factor C subunit 1)

Identifier: HP:0010544
Parent terms: is a Nystagmus
Child terms with annotated genes: Downbeat nystagmus (7); Upbeat nystagmus (2)
